Organism: Escherichia coli K-12 MG1655
Source: iModulonDB, dataset modulome
Method: independent component analysis of an RNA expression compendium
Expression variance explained: 0.20%

Member genes:
- sseB (b2522): protein SseB [Function unknown]
- pepB (b2523): aminopeptidase B [Amino acid transport and metabolism]
- iscX (b2524): accessory iron-sulfur cluster assembly protein IscX [Function unknown]
- fdx (b2525): reduced ferredoxin [Energy production and conversion]
- hscA (b2526): iron-sulfur cluster biosynthesis chaperone HscA [Post-translational modification, protein turnover,and chaperones]
- hscB (b2527): co-chaperone for [Fe-S] cluster biosynthesis [Post-translational modification, protein turnover,and chaperones]
- iscA (b2528): iron-sulfur cluster insertion protein IscA [Function unknown]
- iscU (b2529): scaffold protein for iron-sulfur cluster assembly [Energy production and conversion]
- iscS (b2530): cysteine desulfurase [Amino acid transport and metabolism]
- iscR (b2531): DNA-binding transcriptional dual regulator IscR [Transcription]
- nfuA (b3414): iron-sulfur cluster carrier protein NfuA [Post-translational modification, protein turnover,and chaperones]

iModulon: Isc System iModulon
Regulator: ryhB/IscR
Function: Iron-sulfur cluster biogenesis and insertion
Category: Cofactor Metabolism
Overlap with the known regulon: precision 73%, recall 13%
